Phenotype: resistance to chemicals: normal (amphotericin B)
Species: Nakaseomyces glabratus CBS 138
Database: Candida Genome Database phenotype annotations
Parent terms: is a resistance to chemicals: normal

Genes whose perturbation gives this phenotype (1):
- ATP22 (Atp22p): null, haploid, classical genetics PMID:38242855
